Organism: Homo sapiens
Source: RegNetwork

Targets (6):
MED27, MED17, MED8, MED9, MED22, MED28

Regulator: MED30 (mediator complex subunit 30)
